# Noonan syndrome 8

Organism: Danio rerio
Source: Alliance of Genome Resources disease annotations
Evidence codes: IEA electronic annotation

A Noonan syndrome that has material basis in caused by heterozygous mutation in the RIT1 gene on chromosome 1q22.

Associated genes (1):
- rit1 (Ras-like without CAAX 1): implicated via orthology, IEA based on RIT1 (Hsa), Rit1 (Mmu)

Identifier: DOID:0060586
Synonyms: NS8; RIT1-RELATED CONDITION
Parent terms: is a autosomal dominant disease; is a Noonan syndrome
